DAPK2 (Homo sapiens): relations recorded in curated interaction databases

DAPK2 interacts with APP (BioGRID) [PMID 21832049]; ATF4 (IntAct) [PMID 21408167]; ATG5 (BioGRID) [PMID 28978663]; CAMK2A (HPRD) [PMID 10629061]; CCDC91 (IntAct/BioGRID) [PMID 32296183]; CIT (BioGRID) [PMID 31586073]; ECT2 (BioGRID) [PMID 31586073]; FAM9B (IntAct/BioGRID) [PMID 25416956, 31515488]; KLC3 (IntAct/BioGRID) [PMID 26496610]; LLGL2 (IntAct/BioGRID) [PMID 26496610]; MLC1 (HPRD) [PMID 10376525]; RACGAP1 (IntAct/BioGRID) [PMID 26496610]; SFN (IntAct) [PMID 36931259]; SLK (IntAct/BioGRID) [PMID 32707033]; TGFBR1 (BIND/HPRD) [PMID 15761153]; TP73 (BioGRID) [PMID 28978663]; TUBGCP5 (IntAct/BioGRID) [PMID 26496610]; VDAC2 (IntAct/BioGRID) [PMID 30021884]; YWHAE (IntAct) [PMID 36931259].